ISL2 (ISL LIM homeobox 2)
Homo sapiens, ChIP-Atlas target genes

Method: ChIP-seq peaks within 1 kb of the transcription start site, averaged over public experiments; at most 1,000 genes are listed

Genes ranked by mean peak score (1000):
NPAS4 XKR7 IQSEC3 HTR5A MTRNR2L2 CELSR3 L1CAM GLRA1 RAB37 MTRNR2L8 BARHL1 CPLX2 FGA SLC45A4 UGT2B10 RHBDD1 IRS1 CHGB KRTAP3-1 EPHA10 MED23 HAL PEX3 ADAT2 NKD1
PTP4A1 HSD17B4 UTP14C LHFPL5 SCRT1 KRTAP2-3 GDAP1L1 C8A STX16 HES3 PSMF1 CYP7A1 APOB LGR5 IPO4 RCL1 IRF9 WDR74 STAT3 CDK5RAP1 DLC1 SNAP25 HPCA ARSB DDX1
PGC HNMT IL1RN CCDC92B SP5 RPS7 SLC39A3 GREB1 FGL1 SERPINA11 DCP1A RABGGTA H4C12 PRMT5 NTSR2 STAT1 ANK1 TMEM242 MTIF2 SRRM3 LYZ POLR2J3 PLEKHM3 G6PC3 GTF3C3
TACO1 MTF2 SRARP RANBP3 VGF GSTO1 ABCC6 NEURL2 CTSA GRM1 VWC2L TANK MAPK8IP2 METTL9 AHSG KANSL3 SF3B6 FAM228B PTPRN POLR3E SNRPB2 NFKBIA RAB5IF MFF AAR2
INTS12 GSTCD DDX18 NME1-NME2 NME1 CCDC88A CCL20 CCN2 NFE2L2 KCNK12 FRA10AC1 SLC12A5 HAAO CHRNB2 SEZ6 RPL38 NHLRC1 TOP3B MRPL44 TSPAN10 NPLOC4 JAML SSBP1 CRLS1 MOB4
UNC80 POLDIP3 ZNF341 EIF2D ACSL5 SCFD1 GFOD1 NUF2 DSP TTC31 TIGD1 EIF4E2 SCRT2 RBM45 VTA1 NMBR CPVL DPY19L4 ETFB DCAF10 NPPB USP30 NCOA3 MRPL38 COPS7B
SPNS1 SNX17 EIF2B4 CA5A DRG2 COPS8 SLC44A1 RBM28 RBBP5 EDC4 CCDC59 TSN PET117 KAT14 FRG1 SST A2M TF PSMD3 UCKL1 NDUFS3 KBTBD4 AGT MGST2 HPR
TATDN3 NSL1 TMEM230 PKP4 CPPED1 USPL1 HMGB1 RASSF10 STMN3 SMARCD2 LRRC59 SLC25A21 CX3CL1 SULT2A1 COMMD2 TRIP4 SLC7A6OS PRMT7 KATNA1 TEFM MRPS23 H4C15 H4C14 LDAH TOB1
RBMS1 FOXP1 MYADM TMEM181 WDFY1 SCAND1 RRP7A MRPL3 RAD54L2 WDR36 OGDHL RANBP2 PGBD5 PLAAT5 RBP4 AJUBA ZNF165 CHRM4 AP3S2 CCDC107 SPINK1 SF3A3 HOXD1 CSTF1 AURKA
ZNF23 NDUFAF5 ESF1 CDC73 NDUFAB1 MRPL53 AURKAIP1 TNFAIP3 H4C3 ZNF76 DTD2 SNRPB TNFRSF19 HPCAL1 MRPS31 LPAR6 PUS10 PEX13 NDUFS7 RSPH3 RRP15 TOB2 RTF2 CDIP1 PPARD
SURF6 GTF2H2C_2 GTF2H2 TOMM6 STX18 WDR11 KDM1A MATN3 DRAP1 C11orf68 NRL DCAF11 CCNL1 AMOTL2 NOL11 VNN3P POLR2C SCAMP5 NSFL1C ZBTB45 SLC24A1 INTS14 ANKAR SLC35A3 NUP54
MIA2 OPA1 TBL3 POLR1H CHGA NR0B2 MRPL21 IGHMBP2 HP H4C11 HECTD1 UQCC6 ATP5MC2 BAIAP2 TMA16 INTS5 MRPL58 MMP24 TTI2 CYP3A43 C4B_2 C4BPB C4B SMG8 NOXA1
ZER1 FABP1 MTERF1 HSPE1-MOB4 HSPE1 HSPD1 COX16 ZCCHC4 LOC110384692 C4A SIRT4 RWDD1 KDM3A NOC4L HDAC2 DDX51 ZSCAN12 VAMP5 TRMT61B PPP4R3B NRSN1 UGT2B7 PPIP5K2 NUP153 GIN1
CTNNB1 LRP2BP ANKRD37 FANCD2 SVOP RFC1 IKZF3 GTF2H2C ZNFX1 ODC1 ABCA3 WASHC2C TMEM222 SLC30A6 SAR1B GALK2 DNAJC6 COPS2 NOP9 MITD1 FITM2 DHRS1 TMEM208 FBXL9P ETV4
VRK2 TMEM101 TMEM186 TM9SF1 PRPF6 PMM2 SELENOP KIF16B TTC4 HEMK2 TOMM22 SEC14L1 CWC25 PMS2 DHX16 DDX19A AIMP2 ZNF554 UTP3 NECAP2 UBE2Q1 GINS1 BDH1 SLX9 SMLR1
PALB2 NEK2 EEF2K DCTN5 WFDC3 DNTTIP1 IFT38 PDE1C OSBPL6 EAPP ATR MRPL39 ZNF425 ZNF398 WASHC2A CYP20A1 NOC3L MRPS18C HELQ GARS1 CDC14B SEC13 FASTKD1 FANCL AHCY
NXF1 IDH3B SYN3 LAMP1 FOXJ3 TRDMT1 FN1 CCNC NOL10 LONP2 ABCC11 NRSN2 TRIB1 SCGN PIM1 UBOX5 FASTKD5 ATG16L1 RFFL MRPL40 HIRA HEATR5A CCDC83 TBPL1 PDE4C
H2BC17 H2AC17 BIRC5 ATP7B ALG11 KRR1 DNMT3A UGT2A3 RPTOR GCFC2 RIF1 CRBN MARCHF7 CALM1 BMS1 ZNF337 DHDDS NUS1 ZGPAT PRICKLE4 FRS3 BOD1L1 ATAD2B ARFRP1 RETSAT
RPL27 LUC7L HS3ST2 FUT5 ARL6IP1 RBSN NOL7 MDP1 ESCO1 EEF1AKMT2 P4HA1 ERLEC1 C18orf21 ASB3 PAFAH2 TOX4 SKIC2 RAB2B NELFE ACE2 ERCC5 ZCCHC3 USP42 HUS1 ZC3H6
TRMU LRRC37A3 EXOSC6 SLC33A1 EIF2B5 DUS1L COMMD1 TRAPPC6B SRSF2 MFSD11 ACSL3 LEMD3 RPS3A NET1 HPN NCOA7 BRMS1L SRSF6 GORASP2 RPL29 RMDN2 PGRMC2 NDUFAF1 ANKEF1 LTV1
CITED2 ATIC ACTR3 FAM53C CDC25C UQCC4 AARS2 PCK2 RPS20 COPS4 LTBR C6orf89 DHX8 DYNLT2 H4C4 ERMARD ANKRD40 ZNF721 RBM12 PIGG NFAT5 EPM2A CPNE1 SNAP47 NUP35
JMJD4 POLR3D CCT4 DAAM1 SERPINA1 RTEL1 NGEF DHRS4 CPSF1 AGMAT SRFBP1 SNRPC OXA1L RHOB CYB5R4 INO80B SRRT SEC23A RUSF1 OTUD7B GMCL1 EFCAB13 DHRS2 TNFRSF21 FGG
DSTYK CMTR2 UGGT1 INTS1 TTI1 SEZ6L2 RPRD1B KCTD5 HNRNPD ERLIN2 ASPHD1 SUPT3H ZNF451 TAS1R1 RPL10A NOL9 ENO1 FOXA2 ATF3 ALG10 LOX PARP2 NCBP3 DBI C2orf76
MTX2 SRSF11 SORBS2 NBPF1 LRRC40 IQGAP2 ADPGK U2SURP ARG1 FDXACB1 E2F6 CFAP68 VILL TTLL4 MMUT IST1 CENPS-CORT CENPS CENPQ TSEN15 SIRT1 AATF TPK1 TOR1AIP1 PCID2
CUL4A ID2 FZD5 TRMT6 MCM8 CENPA STEAP1 SLC2A14 SF3B5 RPS15 PKIG CCDC174 NR1H3 ACP2 USP4 UCHL5 RO60 KLHL20 CUL9 TBC1D19 NEU4 TSFM TIGD6 PPP6R1 MCAT
KIFC3 HMGXB3 EFTUD2 DNAAF19 AKAP1 EDEM2 SPATA2 ANKRD36B RPL5 ROMO1 POLD3 NFS1 G2E3 VPS25 TPD52L2 ACYP2 ZNF473 VRK3 TGFBR2 VCPKMT SORT1 ITGB3BP EFCAB7 GEMIN2 BCL2L11
TMEM9 TMEM41A PHOSPHO2 GOT2 TSLIG3B EXOC2 CFAP210 ADPRS TMEM106B NAA20 CRH PLS1 SNRPD1 SLC38A2 ELMO1 DMAP1 CHN2 POLE4 LRRC57 HAUS2 XPO5 SAAL1 POLH LARS2 AGK
TDP2 SERPINA7 PRPF18 ACOT13 ZNF292 BUD13 WTAP TPH2 TAF3 SOD2 TMEM123 SSNA1 PRDX1 PPA2 NUP107 NDUFB7 DRAM1 CEP350 ANAPC2 F2 TGFBI PYGB PCNA C12orf57 WDR70
DPP9 BLOC1S5 ALG1 TEX14 TCIRG1 TBL1X RAD51C FOXN2 DAGLB SMIM26 PHF3 NOB1 ZNF26 SLC39A13 SARAF DUS2 DDX28 SLC25A13 MAZ KLF11 DHRS4L2 ABHD12 SULT1A4 SULT1A3 RPL37
METTL3 EIF3CL EIF3C SRP54 NAT10 HINT3 DNAJC19 CCDC43 ANAPC11 ALYREF VSNL1 TOMM20 HSD17B11 RPL23 PSMC4 IRF2 FAAH BNIP1 ARHGEF12 ANKRD36 USP15 PPIL3 NR1D1 NIF3L1 TSEN54
SNF8 SMIM8 SECISBP2L CASKIN2 ATXN1L ZNF589 TXNIP SCNM1 LYSMD1 HNRNPA1L2 TRIM44 POLG NKIRAS2 H4C5 DIS3L2 ATAD5 MRPS33 HAUS4 FAF1 ABT1 FBXO22 CALD1 ZNF212 UBE2F SPAG16
MCOLN1 APMAP YAP1 SDHAF3 RBBP9 RARS1 FMNL3 DHRS4L1 TAP2 NABP1 GFM1 CRB1 CNPY3 POLR2J HBQ1 FAM177A1 MARCHF4 LOC112694756 HIPK1 FEM1B DDX46 PPM1H MRPS15 GINS3 COPS7A
VTN TUFM SPRYD7 SH2B1 SARM1 COPS9 COMMD9 VARS1 TMCO6 SH3D19 PIKFYVE KCTD18 CILK1 ZC3HC1 WDR24 SLC51B NAGPA KCNH4 FAM149B1 ECD ATRN AP5S1 RMND5A DDX19B CPSF4L
COQ9 CIAPIN1 CCAR2 AARS1 RBM17 LAMTOR5 FOXQ1 DPP4 PPP2CB MIPOL1 KNOP1 TRPC4AP TMSB10 RNF130 CYB5A SGF29 LIG4 LATS1 HMGN4 GSPT1 GHRL GDF15 FAM227B DTWD1 CLEC16A
ABHD13 IFT56 TOMM5 RMND1 MC1R CEBPB BICDL1 DCPH1 ZC3H15 TRIB3 SHANK2 AMBP WDPCP STK4 MDH1 DNAJC10 SEMA4G LSM2 GZF1 CLU KNL1 GMFB AHI1 OPRM1 NBR1
EXD1 CHP1 ZNG1A CAMLG BIRC6 ALG10B WDR53 SMN2 SMN1 GNG4 FBXO45 POLR1F HTRA2 ATF6 APOH AIFM2 TUBGCP3 TMEM170A TIMM13 KIF15 KIAA1143 COX20 TOR1A RPL31 TIMM23
REXO4 PPM1G EBAG9 TDRD7 TCAIM SMPD3 PSMA1 H4C2 SACK1D EIF2S2 POFUT3 BRF2 VPS16 PCED1A FUS XRN1 SLX1B SLX1A RPS21 KLLN GP2 BOLA2B BOLA2 SNRPE RPS3
RPS15A RNMT PEDS1-UBE2V1 PEDS1 NDUFA12 FOSL2 MIMS1 DCLRE1B AP4B1 THUMPD1 TAF1C PSMD6 PRRG2 NOSIP MIEN1 GLT8D1 FLOT1 FAM107B RPL26L1 PIGF FADS2 FADS1 CRIPT C3orf86P TINF2
NR1H2 MRPL24 IARS1 CHMP1B RNF43 RAD50 NDUFAF6 TTC7A SMPD4 POLR3F PLPPR1 PCBP2 MZT2B MCFD2 KDM8 IMPDH2 IDH1 GLG1 DZANK1 ACTL6B SGK1 CIAO2B CES2 ALKBH2 TTPAL
SUMF2 SNX5 PHLDA1 MTHFD1L MGME1 MAP1LC3B FBXO31 CGRRF1 ZBTB9 RAF1 NIPAL2 FAM133B EXOC6B ASXL1 ZNF205 TCEA2 STMP1 RNASEH1 PNPT1 PA2G4 NCOA5 ANKS4B AGFG1 TSSK6 PPP1R8
